Organism: Mus musculus
Source: Enrichr library MGI Mammalian Phenotype Level 4 2024
Set type: genes associated with a phenotype
Resource: http://www.informatics.jax.org/

Genes (25):
Drd1 Nrp2 Cnr1 Dlg4 Bdnf Lrfn2 Arhgef9 Pcp4 Esr2 Slc8a2 Akap5 Chrdl1 Prrt2 Camk2a Shisa9 Foxp2 Alg13 Snap91 Camk2b Gabbr2 Slitrk4 Btbd9 Rgs14 Uchl1 C3

Gene set: Abnormal Synaptic Plasticity MP:0004859
